Set: LINC00544
Species: Homo sapiens
Database: Enrichr library lncHUB lncRNA Co-Expression
Set type: genes whose expression correlates most with the named gene across public RNA-seq samples
Resource: https://amp.pharm.mssm.edu/lnchub/

Genes (100):
- GZMK (granzyme K)
- SLA (Src like adaptor)
- WIPF1 (WAS/WASL interacting protein family member 1)
- GIMAP4 (GTPase, IMAP family member 4)
- GPR65 (G protein-coupled receptor 65)
- HLA-E (major histocompatibility complex, class I, E)
- PSMB9 (proteasome 20S subunit beta 9)
- ZNF80 (zinc finger protein 80)
- PRF1 (perforin 1)
- CYTIP (cytohesin 1 interacting protein)
- LST1 (leukocyte specific transcript 1)
- GZMH (granzyme H)
- HCLS1 (hematopoietic cell-specific Lyn substrate 1)
- TIPE2 (TNF alpha induced protein 8 like 2)
- UBASH3A (ubiquitin associated and SH3 domain containing A)
- CALHM6 (calcium homeostasis modulator family member 6)
- LY9 (lymphocyte antigen 9)
- HCST (hematopoietic cell signal transducer)
- KLRK1 (killer cell lectin like receptor K1)
- HLA-DPB1 (major histocompatibility complex, class II, DP beta 1)
- PYHIN1 (pyrin and HIN domain family member 1)
- KLRB1 (killer cell lectin like receptor B1)
- HLA-F (major histocompatibility complex, class I, F)
- CD6 (CD6 molecule)
- CORO1A (coronin 1A)
- GIMAP1 (GTPase, IMAP family member 1)
- CD28 (CD28 molecule)
- GZMA (granzyme A)
- PSTPIP1 (proline-serine-threonine phosphatase interacting protein 1)
- LAG3 (lymphocyte activating 3)
- GPSM3 (G protein signaling modulator 3)
- HLA-DQA2 (major histocompatibility complex, class II, DQ alpha 2)
- GNGT2 (G protein subunit gamma transducin 2)
- CD40LG (CD40 ligand)
- SELPLG (selectin P ligand)
- CD86 (CD86 molecule)
- ICOS (inducible T cell costimulator)
- TIGIT (T cell immunoreceptor with Ig and ITIM domains)
- ARHGAP30 (Rho GTPase activating protein 30)
- FLT3LG (fms related receptor tyrosine kinase 3 ligand)
- GIMAP7 (GTPase, IMAP family member 7)
- IGFLR1 (IGF like family receptor 1)
- SLAMF8 (SLAM family member 8)
- HLA-DOA (major histocompatibility complex, class II, DO alpha)
- TNFRSF9 (TNF receptor superfamily member 9)
- CXCR6 (C-X-C motif chemokine receptor 6)
- SNX20 (sorting nexin 20)
- RASAL3 (RAS protein activator like 3)
- SLAMF6 (SLAM family member 6)
- APOBEC3G (apolipoprotein B mRNA editing enzyme catalytic subunit 3G)
- LAPTM5 (lysosomal protein transmembrane 5)
- CCL5 (C-C motif chemokine ligand 5)
- ZNF831 (zinc finger protein 831)
- CD74 (CD74 molecule)
- GIMAP5 (GTPase, IMAP family member 5)
- NKG7 (natural killer cell granule protein 7)
- GIMAP2 (GTPase, IMAP family member 2)
- SIRPG (signal regulatory protein gamma)
- CD48 (CD48 molecule)
- ARHGAP25 (Rho GTPase activating protein 25)
- HLA-DRA (major histocompatibility complex, class II, DR alpha)
- LCP2 (lymphocyte cytosolic protein 2)
- IL12RB1 (interleukin 12 receptor subunit beta 1)
- HLA-DMA (major histocompatibility complex, class II, DM alpha)
- CD2 (CD2 molecule)
- ITGB7 (integrin subunit beta 7)
- SAMD3 (sterile alpha motif domain containing 3)
- TOB1 (transducer of ERBB2, 1)
- PDCD1 (programmed cell death 1)
- CD53 (CD53 molecule)
- TRAF3IP3 (TRAF3 interacting protein 3)
- CRTAM (cytotoxic and regulatory T cell molecule)
- ABI3 (ABI family member 3)
- SASH3 (SAM and SH3 domain containing 3)
- ITK (IL2 inducible T cell kinase)
- IKZF3 (IKAROS family zinc finger 3)
- APOBEC3H (apolipoprotein B mRNA editing enzyme catalytic subunit 3H)
- HLA-DQB1 (major histocompatibility complex, class II, DQ beta 1)
- TBC1D10C (TBC1 domain family member 10C)
- CCR5 (C-C motif chemokine receptor 5)
- ARHGAP9 (Rho GTPase activating protein 9)
- CD4 (CD4 molecule)
- GZMM (granzyme M)
- ACAP1 (ArfGAP with coiled-coil, ankyrin repeat and PH domains 1)
- WAS (WASP actin nucleation promoting factor)
- FASLG (Fas ligand)
- IL10RA (interleukin 10 receptor subunit alpha)
- CD27 (CD27 molecule)
- PSMB10 (proteasome 20S subunit beta 10)
- GIMAP1-GIMAP5 (GIMAP1-GIMAP5 readthrough)
- HLA-DQA1 (major histocompatibility complex, class II, DQ alpha 1)
- HLA-DPA1 (major histocompatibility complex, class II, DP alpha 1)
- CXCR3 (C-X-C motif chemokine receptor 3)
- SP140 (SP140 nuclear body protein)
- IL16 (interleukin 16)
- LIMD2 (LIM domain containing 2)
- KLRC4-KLRK1 (KLRC4-KLRK1 readthrough)
- P2RY10 (P2Y receptor family member 10)
- IFNG (interferon gamma)
- HLA-DRB1 (major histocompatibility complex, class II, DR beta 1)
